Zic1::Zic2
Mus musculus (genes given as human orthologs), Harmonizome dataset JASPAR Predicted Mouse Transcription Factor Targets 2025

Link: https://jaspar.elixir.no/matrix/MA1628.2
Set type: transcription factor
Association: target gene-transcription factor associations predicted using known transcription factor binding site motifs
Measurement: association by computational motif search

Genes (2500):
KRTAP4-5, KRTAP4-3, SYCP3, KRTAP10-11, KRTAP4-1, KRTAP5-2, PRAMEF7, KRTAP5-11, DEFA6, VN1R5, KLK1, ZNF34, SERPINA3, SPIN2B, EIF1AY, KRTAP4-12, OR5P2, CYP3A5, LY6S, SPOP, H2BC13, CSTA, IFNA7, CWC22, ALYREF,
RNF26, RNASE3, FAM9B, KRTAP29-1, FBXW12, LOC107987479, HSD3B1, KRTAP13-3, APOL3, PRL, C4A, IFT70B, OR5B3, GSDMC, CDC5L, OR4C15, CD300LF, POTEA, SPNS1, ZNF845, OR2T5, ZNF429, SLC60A2, LILRB5, KRTAP1-4,
RTL8C, ZNF780A, MAGEB6, SERPINB9, SPRTN, NHLRC1, SPAM1, TRIM5, TACR1, SCRIB, TCL1B, SERPINA1, H2BC4, CCL21, PRICKLE1, OR14C36, KRTAP3-3, VPREB1, RNF7, POLR2B, UGT1A7, ORM2, DNAAF3, RDH16, GRIK5,
EXOC8, PTPRCAP, SSX4B, IFNL2, OR5AN1, CD209, MARVELD1, PORCN, CHST2, PPP1R2B, CLEC2D, AOC1, MSANTD5, ZNF233, PRR23B, MRGPRX1, TMEM271, FLCN, KRTAP3-1, LMBR1, KLK6, VWA5B1, TPSB2, PSMC2, DNAJC2,
FUT9, NOA1, MAGEA10, H2AC4, GSTM1, FAM110A, GAL3ST3, SPATA31F1, SGSH, SLC26A11, FA2H, FRAT1, HNF1A, HHIP, KCNG4, CD200R1, CES2, OR10A3, PLPP6, DCAF12L2, JKAMP, CHCHD4, KRT33A, CYP4F8, FFAR3,
CELA3A, BGLAP, CERS1, SMARCD3, GPR62, VTCN1, BTC, KRT80, OAS1, NTSR1, RHOD, DIPK2A, DNER, VWA7, TSPAN32, OXCT2, OBP2B, EMX2, GRK3, RPRML, FZD9, LTA, TIRAP, HIGD1C, WDR20,
OR2AG2, GALP, ALPP, KLRB1, RRP1B, TMEM45A, KLC3, MARK3, B4GALT1, IL11RA, SAXO1, TSTD2, DIS3L, PRDX5, GALR1, CORIN, NEURL2, UNC13D, NNT, GSTP1, SERPINB6, FMNL3, ACAA1, TAF7L, CYP4F2,
SSTR2, SERPINB1, BEX2, PNMA8B, DPEP2, LIN7B, DYNLT1, KCNMB3, ANG, RIPPLY1, SIRPB1, VSX1, EPX, HDGFL1, GJD3, KCTD11, KLRC1, ASPDH, PIGQ, NHLRC4, GSDMA, S1PR4, TMEM231, TNFRSF1A, KHNYN,
ADSS1, NOL6, UCN, ERC2, OR10G3, ACD, TARP, USP25, NAALADL1, CLDN9, DOLK, GAS2, MNDA, CYP24A1, PREX1, IRF2BP2, CERS6, DMTF1, LRPPRC, KPNA2, IL6R, LTBR, GPR25, ESPN, SPDEF,
NPBWR1, ADRB2, LRTM2, FBXO41, USF2, DEFB121, MAP4K2, C1QTNF5, APH1B, SLC10A4, ACADM, SOAT2, OR2AK2, KRTAP11-1, SLC27A1, NHERF2, SLC38A1, EPS8L3, ZC3H14, TMPRSS4, IRGM, ADRM1, RORA, MFNG, ZCCHC12,
BRIP1, C1QTNF1, FEM1C, UBL4A, PIKFYVE, CMTM2, ASDURF, CELSR1, DUSP12, NFKB1, FIBCD1, SLC35D3, MAZ, MINK1, SEZ6L, NPTX1, CHRFAM7A, CNOT12, KLHL32, LTB4R2, CC2D1B, CPNE3, PPP1R3F, C1GALT1, GNPDA1,
NLRP4, AUH, ZCCHC2, FHDC1, KRT17, RAET1E, TMEM51, SLC22A23, INVS, ERP44, SGTB, NLN, CES3, CFAP92, CYP4F12, RAB27A, PDZD2, ARHGAP26, WNT3, THSD7B, OR10AD1, GZMB, TAS2R10, SAP18, COX18,
MALL, CLCNKA, ZBP1, ENY2, H4C15, SLC22A9, ENO1, ZNF724, CCL23, PCDHB5, SLC22A13, FDPS, ISOC2, PRSS38, SLC13A2, SENP2, MCL1, GLDC, PRCC, NPW, TNFSF12, KRT79, MUC20, RABAC1, CH25H,
UBE2Z, DNMT3B, FAIM, ZNF24, NKPD1, OXTR, SHISA4, TRIM26, SLC25A52, NUP188, CACNA2D4, GALNT18, GLYAT, SPATA25, CACNA1E, SLC5A10, PDIA2, ACAD11, TCEAL6, ACOT1, OR10H2, NTN3, MRPL41, ADO, GADD45A,
SRMS, TMEM245, MNX1, PARD6B, RGS9BP, DPEP3, IL15, SEC22C, PTGFR, TSC22D4, SKI, TBX4, POT1, FBP1, ANKRD13D, ARRDC4, CACNB1, SLC23A1, AFG1L, FYCO1, RGMA, FOXRED2, SAMD5, BPHL, USP38,
PDZD8, LFNG, LDHD, GNPTAB, PTH1R, SYT10, CSPG4, NR5A1, L3HYPDH, NEU2, ESCO1, USP47, B4GALNT4, SLC25A37, JADE3, SRC, ITGA3, SHISA6, KRTAP16-1, CDK7, SACK1C, KLF14, ASIC2, COG1, RSKR,
ZC3HAV1L, DLC1, CALHM6, GDE1, TAF8, SLC61A1, TDRD6, EXT2, CBR1, RHOU, AGBL1, CXCL10, ANKRD61, RXFP4, SGPP2, TMEM203, MYO18B, AKR1B10, SLC9A7, FLRT1, EXOC3L2, ENTHD1, NOL9, B3GALT4, TEDDM1,
MIURF, MX1, CXCL3, MRPS34, TNFRSF11B, SPICP3, CLSTN3, MARK4, SUSD2, STYX, S100G, SERPINF1, OR4A16, PRR5L, MYCN, UBTD1, HID1, EIF4E3, CNKSR3, HSPA1B, SMARCD2, TNS1-AS1, PABPC1L2B, MAP3K10, MAN2B2,
ZNF423, CDH22, TMCC1, SLC40A1, NCBP1, SSH2, ARRDC2, CLASP1, UBE2V1, KYAT1, TMEM65, TNFRSF10D, CYP51A1, CTAG1B, RAP1GDS1, LPAR2, RNF19A, DDX56, BCL2L11, SNAI3, ARMH3, GPR12, CCDC88C, SLC7A8, TUBGCP5,
FAM222A, TSLIG1, ZBTB5, ARHGEF39, HAMP, POLRMT, INKA1, CEBPD, NOG, AK1, SLC25A10, CTSA, GREB1L, ACLY, PTP4A1, NEUROG1, ATP5F1D, CA3, TBCC, NLGN2, MSI1, RUSF1, CALHM1, SGO2, SLC1A4,
LAMA1, VSIR, SEC13, CDR2L, FAM177A1, SEMG2, QRFPR, FZR1, PKMYT1, TMEM229A, ADH6, TMT1A, NFIB, VSIG10L, PCDH20, PKD1, RORC, DEGS1, GPRIN2, CHCHD10, CCDC185, NT5C3B, RYR1, LCN2, SIDT1,
NAT8, ETNPPL, NUDCD1, THY1, GARIN4, PKN1, MYBPC3, UBE2B, SPC25, CATSPERE, PTGIS, SPCS3, NUDT11, GIMAP7, GPR31, OR4X2, TAAR8, OR8K3, TREX1, SLC22A16, XXYLT1, IL10RA, SYNGAP1, BUB1B-PAK6, TMEM131L,
GDNF, KCNQ5, CARTPT, NKX2-2, H2AB2, AMPD3, UBE4A, FGF21, CALHM3, PHGDH, HCN4, UTP14C, FYRD1, SUN1, SH3KBP1, RDH10, NAPB, MAFG, ZBTB7B, SCAPER, P4HTM, CDCP1, TTC13, ARV1, TFAP2C,
CCNT2, OPN3, PROM2, DRD1, LDLR, ATP2A1, NPHP4, CST3, BSND, SLC35F3, CARD14, TARBP1, PRR30, NOS1AP, GABRD, XYLT2, TMEM278, ADGRF3, GDF15, MIEN1, DMPK, RAB7A, UBL4B, KLHDC9, DTD1,
CMTM5, CYP8B1, CHRNB3, ANGPT2, TDRD3, MAD2L1BP, CABP7, GET3, THRSP, FAM180A, CDH17, CDPF1, STK25, UNC93A, C1QC, PTPN20, CLCA4, KCNH8, GJC2, CHCHD3, PGK2, ENTREP1, RNF217, SMIM29, NHSL1,
COQ8B, AJUBA, CCT2, AJAP1, DLGAP3, UBAC1, SH2D3C, PURG, PPP1R3D, FAM217B, XKR4, MIS18A, SBNO1, ZNF280C, HSPA4L, ZNF8, KIF23, FUT1, TP53I11, FASN, TSR1, C1QL1, IGFBP7, AREG, FAM120A,
FZD5, GAREM1, SEC31B, ARFGEF1, GLS2, FNDC4, PITPNM1, SPNS3, ADAMTS14, ARFIP1, LRRC14B, GYG1, TCTA, FRMPD1, GZF1, ENTPD1, TCTN3, CDKN2D, NPPC, P4HB, TMOD2, CCNE1, CBX4, PIP4K2A, IFFO1,
FXR2, TANGO2, ARVCF, FBXO22, MAP3K8, CYRIB, UBR3, GPR135, GGT5, DCAF12, APBB2, P4HA1, TNIP2, CREB1, SGSM2, KCNK12, PRLHR, FSCB, ADAMTSL3, ACTN2, LBX1, DHRS9, ZFPM1, TEAD1, HTRA3,
TSPEAR, SNX27, DRAM1, DIDO1, OTUD3, SF3A3, TMEM158, TEX19, TXN2, TLE6, DRAXIN, IER2, SLC2A8, TEPSIN, NDUFAF8, NOTCH1, CASP6, KCNE3, RNASE1, GPR88, PARD6A, BHLHA9, OXR1, GDF6, NANOS1,
MMACHC, ZNF740, DNM1L, PHF19, ATG4A, SSTR3, NCLN, SLC2A7, ITIH6, KIF26A, EYA2, SYCP2, SLC2A13, KRT16, DAGLB, TAS1R1, CYTH2, SBK1, TUBA8, MCF2, TRAM1, TNFSF13, PLPP3, PEDS1, SLC35H1,
SH3TC1, GPR137, CDH24, SRD5A1, LMAN2L, ENKD1, TMEM88, HAND1, SLC38A8, GABARAPL1, UEVLD, SARM1, IL22, ARMC2, CADPS2, SFTPA2, RPRD2, RD3, CPOX, PTGDS, DENND1B, MPP3, BIN1, HELZ2, OR8H3,
KIFC1, RPL22, PBLD, CD22, KNSTRN, RNF186, MTIF3, BCAN, TFEB, HECTD1, ABCE1, WNT4, COL15A1, ANAPC10, PHLDA3, MYL12B, CMC4, STK10, FERMT1, SOX5, SMURF1, RASSF3, FBXO33, PPP1R3E, MESP1,
DNAJB1, TSLIG3C, S100PBP, CEP78, SH3GLB1, NCAPG, RGMB, RBM3, NAAA, CENPB, ARHGAP44, FRYL, ATP2B4, HERC6, KISS1R, PXK, RILPL2, ST8SIA1, RNASEH1, AGO4, PPP1R14A, TMEM42, GNA13, EGLN3, ABCC9,
ADCY9, ACHE, HCRTR1, VCPKMT, SKIL, MCRS1, PROB1, TRAPPC14, RASGEF1C, CTSB, ATP11A, RPAP3, UBTD2, SOAT1, CRTAP, MAGOHB, CYP2A7, TEX10, JAKMIP3, HPDL, KCNK16, GFER, NOXO1, LHFPL3, NAV3,
TMEM43, RUFY4, FSCN1, KCNC4, SPACA1, GPR83, ALPL, RAB17, SLC27A4, SLC25A15, NANP, NINL, CYB5R2, ZNF575, GLIS2, CRTAC1, CAVIN1, NPTXR, COL11A2, IRF8, KCNE5, DDX59-AS1, PCNX4, FAM89B, EPHB1,
PRKCA, IER5L, NXN, TRPA1, YWHAZ, CFAP20DC, MPLKIP, NHEJ1, HCAR1, PLXNA1, MAP7D1, ARC, NAPSA, VEZT, FGD6, SPDYE21, LARGE1, ANKRD10, PLAA, SYSRN, MCM8, ACP5, TRMT6, RTL5, GRM4,
EFS, PLP2, MTMR3, TWSG1, ATG3, CTU2, AMHR2, CEMIP2, ACTC1, TIMM8B, RFESD, CCL28, RSPH6A, OPTN, TRAF3IP3, METAP2, LRIG1, DOK7, ELAVL2, RHPN2, FNIP2, TMEM164, DTX1, PSPH, MRPL14,
MIA3, CNNM2, BIRC5, SLTM, STK4, FGFBP3, PRRG3, ARHGDIG, CFAP99, MCRIP2, DUOXA2, IQCK, ZBTB12, CDK1, VSIG2, PARM1, CCDC13, EMB, IRX2, GPR137C, PSAPL1, NOD2, ICA1, BMP7, EBF3,
RSPO2, NALCN, AP3B1, KCNA5, SUPT20HL2, TNNC1, NME2, MEAF6, TFAM, KIDINS220, HGH1, DNAJA4, GALK1, ARHGEF19, PPCS, MAST3, HSP90AA1, NUDT16, GATD3, KLHL10, GBP2, SLAMF8, LIN28A, DNAH7, COX5B,
FFAR1, S1PR3, SLC16A3, MPZ, L3MBTL1, SLC44A5, TNIP1, NDUFB9, TATDN1, CES1, CGN, TMEM210, SDHC, GPR142, L3MBTL4, GPNMB, GLP1R, RPS6KA4, CCDC124, OR6B3, ADH7, PDPK1, AHNAK2, CELF5, TARDBP,
LIPG, SH3D19, CALML5, PEMT, KNOP1, IRX4, UBE2N, ZNF354C, RIMBP2, LIMS2, TUBA4A, PRPH2, GPR155, MRGPRE, MYRF, GAB3, USP50, FAM20B, SYTL4, PPP1R9B, CRACR2A, CYS1, NFILZ, TPMT, S100B,
HSPA12B, ALDH1L1, RBP7, ANGPTL2, SELENBP1, STAB1, RERG, STOML3, DEFB4B, STARD8, SLC18B1, SLFN12L, RUNDC1, MTFP1, TRANK1, MINDY4, JAK3, LCN10, LIME1, MYCL, LY6G6F, BCL2A1, ADAMTSL2, NODAL, TFF2,
CNGA4, XKR8, NOTO, TMEM125, MEN1, RAP1GAP2, TGM1, MAB21L4, MOXD1, CNPY3, SLC9A3, BPNT2, DAG1, MFAP4, ELMO1, ZNF385A, CTSO, ZCCHC14, RBBP7, GPRIN1, PLEKHH3, FAM20A, SLC27A3, RIPK3, TSHZ3,
GPATCH8, CCDC9B, ZNF496, IQSEC1, ZNF786, RNASET2, PFDN6, WNT9B, PCIF1, WAPL, DMAC1, ATG16L2, MRPS24, PDE11A, SMIM32, HDAC10, KCNE1, NRBF2, SLC25A34, TMEM209, SSMEM1, STK32B, SNX24, PDCD2, FANCF,
OR8S1, GLYCTK, SIPA1, PTGIR, UBA5, COQ2, RSPH3, SLC22A3, TESC, ADAM18, PIMREG, RHOB, NRN1L, PPBP, CDH15, RAB6B, P2RX6, AKTIP, SLC68A1, S100A14, BCO1, PDZK1, CD160, CCNQ, TRPT1,
NUDT22, TEKT4, SERPINE3, ABHD17A, FSCN2, LDLRAD2, UXT, NALF2, STKLD1, TMEM198, SLC33A1, OPHN1, UST, FZD1, PTPMT1, AXL, SMPD1, EIF4G2, GRSF1, LONRF2, APLP2, KLF15, SHROOM3, EGLN1, SMARCD1,
SACK1F, INTS8, RMP64, BOLL, PROC, G0S2, CALCR, OBSCN, PLPP1, SNRNP25, GRB2, BOC, APOE, NOTUM, FASTK, UBE2D1, TJP1, PHACTR2, ATRAID, TBK1, SMC1B, PLEKHA2, SOS1, NECAB3, GPR37L1,
CABP1, MB21D2, SMCHD1, EIF5A2, ZNRF4, SYNM, IPO8, ITPR2, RABGAP1L, HTR7, PENK, GNA14, TOB2, ZBTB45, RAB11FIP5, DEGS2, MCU, KLHDC2, RBM24, PAX3, CARD19, GFI1, RNF213, PLK2, SBF1,
ROGDI, RNPEP, CCDC85A, AURKAIP1, LHX2, DGAT2, CCDC134, KIF27, NRG4, TMEM266, TRIM23, CGGBP1, RPL18A, JAG2, SOX8, TMEM121B, AMFR, RHOV, SLC60A1, DDX47, KCNJ2, R3HDM2, SETBP1, NOD1, ZNF628,
RPUSD1, CHTF18, PPP3R2, NMU, HLF, TFAP2E, DLEU7, EFCAB13, TRAF3, VSTM2L, MAN1C1, BAX, GBP5, EIF3I, TMEM234, RHOA, CLDN4, FAHD2A, EFNB3, TM7SF2, ORC6, NDOR1, EGF, EIF3A, ANKRD33B,
PDHA2, DLK2, SAV1, SLC47A1, THEM6, LIMD1, DAGLA, NGFR, BTN3A1, TMEM121, GBX1, OMP, TEX35, IGFBP5, EIF4A3, VRK3, ATP1A4, FABP3, PKP1, SMARCA4, GOLM2, SV2B, MRC2, DRC10, HIKESHI,
WNT10A, AFF2, AFF4, FAM110C, LYNX1, OGG1, SAPCD1, MAD2L2, HTRA4, ACADS, PCK1, PUS1, TRMU, GMPR, IL10, HSPE1, RUNDC3B, CLVS2, KCNMA1, FBXL6, DYNC2I1, SCT, JUND, ARHGAP12, CISD1,
PLXNA3, GRK2, SERPINI1, SLC35E3, RGCC, DENND4B, WDR64, TIMP2, SYTL1, CHRNB4, RGS11, CASKIN2, ANKRD55, OOEP, EMILIN1, CUL4A, RASGEF1B, COL6A3, CTSZ, H1-4, SLC13A3, NUDT12, PCDHB16, SOWAHD, FNTA,
DNAJC13, KMT5B, AMER1, MAP3K4, DDI2, NUBP2, PLXDC1, VN1R4, PITX3, PPM1N, PIERCE1, FAM234A, LSMEM1, LOC107985101, CNTROB, CIMAP1C, ANGPT4, NOSTRIN, LIF, SEMA3G, PCP4, FST, HTR5A, PRLH, LTC4S,
CCNJL, NIPAL4, UAP1L1, ANXA6, TGFA, CLTB, R3HCC1, HECTD4, HSD3B7, SPSB1, DPP7, SLC25A32, DCAF13, TLR3, CSK, ZAR1, SPMIP7, MMP28, PNMA3, FAM209B, FPGS, RHEBL1, ASB6, DRC2, CCM2,
CHLSN, TMEM102, VIT, RELL1, ISM2, OR4D2, LGR6, HCST, EME2, APOL6, KHK, RFT1, GPCPD1, DRAP1, MYO7A, VAV1, SLC6A1, FBN1, HRNR, GIMAP5, KDM6A, HSPB2, TMEM141, MLYCD, GDF10,
BPIFA3, CYP2S1, LAMC3, XKR5, BICRA, NSD1, GRIN2B, KMT2C, SNRNP40, SHMT2, TNFRSF13B, TRIP6, PDHX, MC1R, RND2, PTGES, PRSS22, ACBD3, OOSP1, MOG, DNASE1L3, EVC2, PYY, TBC1D16, CCDC40,
GBP6, NPHS2, AQP6, STRA8, GPHA2, NME6, OR2AJ1, WFDC1, KCNIP1, LIMA1, CXCR2, DLG5, PRR5, MYBPHL, PFN3, FBXL20, ALKBH7, CHEK2, PTPRU, TAC4, EGFL8, FCHSD1, HACD4, NLRP3, ARL6IP1,
PDE8B, OR2W3, BEX4, SLC35F2, AP1S1, RASSF7, MRPS26, ITIH2, RHOT2, SACK1B, FKBP2, POU5F1, LMOD1, RBPJL, LGALS3, MIDN, HECA, PFN2, ACE, SCAND1, RET, TRIM67, FLVCR1, TRIM68, LRIG2,
GABPB1, SDCCAG8, MMS19, CAMKK1, PDZRN3, PIK3R3, CLSTN1, SLC16A9, ACADL, ING3, IGF2BP3, UNC5D, SSH1, ERGIC1, LRP12, CNTNAP4, PPP1R12A, SHMT1, MCUB, TGFB1, EPN3, DISP3, CKM, SANBR, TMEM200B,
GEMIN7, BRWD1, TECR, STAU1, SATB1, DDX4, ALK, KCNK4, MRPL48, TRMT10C, ANK1, KCTD21, H1-10, RSPO3, PAFAH1B1, RNF38, ATP2B1, ACSL4, ADCY8, EPHA1, ANO6, SGCD, SH3BP5, SCAF1, DIP2A,
FOXN4, FZD10, FGFR3, PCYOX1L, ZNF319, TRIM15, SOCS4, YARS1, PHC3, TAF1D, ZFYVE9, BRSK2, NELFB, TSPYL5, VAV2, SCRN1, CKB, ADD1, TEX261, SIX5, NUDT19, DLL3, FAM3C, FBXO3, ADCY6,
TCF24, TOGARAM1, TMEM98, FCHO2, PGGT1B, SNX9, ZBTB46, MCIDAS, ARTN, SLC6A4, ZNF574, USP15, DGUOK, DUOX2, MVB12B, TNKS2, MMAA, RAVER2, NOP2, PTCRA, CRH, H2BC5, HPCAL1, TP73, EVX2,
TEX13B, MOGAT2, SMARCE1, PGLS, PTHLH, ITGB5, KCTD12, SLC46A3, CYGB, SYT12, TMTC1, JAZF1, RAPGEF3, TMEM132A, HMG20B, CPNE2, UHRF1, RBBP4, PRMT8, PLBD2, AGO1, TAF9, PCSK2, GLIS1, DYRK1A,
RIN2, IRAK3, XKR6, SERTM1, SC5D, FAM110D, LAMA5, SEPTIN11, SLC45A4, POM121, CAMK2G, NAB1, CLPSL2, ERBB4, FAM90A19, COX6C, POLE, MICALL1, KANK4, SEC14L3, ARID5B, TRIM32, STXBP1, FGF13, FBRS,
TRIM36, BPNT1, RNF166, TTC21B, THOC3, KDSR, FBXW5, ATAT1, CPEB2, FEZF1, KCNJ12, MOSPD1, ATP6V0D1, ZDHHC12, STXBP5, WWC1, BLVRB, ZNF213, F2RL1, METAP1, PRKDC, NDUFS5, MGMT, TMEM70, SGK3,
ETHE1, PLEKHO2, DHX34, CD2AP, CSRNP2, FBXO10, E4F1, PGP, NRCAM, KCTD8, KXD1, CELSR3, KCNC2, SDHD, ANXA4, NRG2, KLF10, TMX1, RNF167, PNPLA5, PRMT6, RPS6KL1, H1-5, GLTP, SAMTOR,
LRRC8C, SIAH2, WHRN, GP1BB, ITPR3, SCAI, ZFTA, AK8, IL1RAPL2, TRIM33, SLC7A9, PALM3, NUP54, CHAC1, TNFAIP3, SNX16, UBA6, PPARGC1B, RBM41, TMEM179B, LMNB1, FEZ2, SNED1, ANKRD23, NIT2,
LCMT1, ARHGAP17, CFAP36, CXXC1, LRRC38, MTUS1, CPSF4L, CKS2, ZNF335, SRPX, LRRN2, PXDN, LMTK2, CREB3L3, SEMA4C, MAOB, MORN2, PRSS2, INHBB, MAP2K5, ZDHHC16, KCNK6, ECEL1, SLC46A1, ZCCHC9,
CCDC92, GET4, SRGAP2, TTYH3, TIMP3, FOXS1, MICALL2, PRIMA1, CYP21A2, SPO11, RSF1, COX4I1, ARMH1, WFDC8, SLC25A39, NT5C, POLL, DPCD, SLC25A17, MATN4, FOXP3, GPR180, HDAC11, SH2D4A, PDE6H,
MXD1, ZDHHC15, PTPRM, LDB3, CSF2RA, EML5, AGTRAP, SUMO2, TECPR2, CINP, FAM236B, SCEL, CIAO1, CUX2, LAGE3, CTSD, REEP4, INPP5J, MED14, POLG2, COPS3, NPAT, ATM, HSPB7, SLC30A2,
CDHR1, MAGI2, KIAA1671, KLHL22, PANX2, DOC2A, ARHGAP9, SOX10, ACKR1, POLR2G, SGMS1, SNX29, WDR5, IFIT1B, NKAIN1, SOWAHB, NCOA4, DDTL, IL9, SMYD3, SNX19, NKD1, TEKTIP1, ETV2, NDEL1,
CAAP1, GPRIN3, PANX1, ABHD14A, TCN2, ACAD10, SPINT4, MRI1, UNC13C, ECHDC3, CHD1L, NIFK, S100A6, AIG1, TNNC2, PAGR1, MED12L, PWP2, NEXN, ZYX, WIZ, PLEKHH2, TRIM63, ZNF395, ZFYVE28,
SSTR5, PPIF, DIAPH1, RRAD, MAN2A2, SERTAD3, MCFD2, DNAAF11, IP6K3, KRT34, OR8B12, LYPD8, TBC1D2B, NBEAL1, FBXO39, ACSBG2, MCAT, PUS3, POC1B-GALNT4, MYO15B, CCDC89, PPP2R5E, TMEM200C, ECE1, CDIPT,
LCMT2, PCSK1N, SLC75A1, SEMA7A, PRTG, VARS2, RAB35, CLCA2, GAREM2, CAPN15, NCOR2, ZNF76, FBRSL1, OPA3, SBSN, PAK1IP1, MOAP1, LYSET, FLT3LG, RCAN2, ELL, MEFV, RBM34, METRN, ABCB10,
CCDC190, KANK2, TMEM72, FLNB, LRRC7, SLBP, PTPN7, THBS2, ERLN, SMOX, EEF1A2, AIPL1, CRB3, SCAF8, SECTM1, CAMK1G, LEFTY1, WDR13, REM2, HRC, BPIFB6, TSPO, PDHA1, RNASE12, SRRM2,
ATP1A2, ZBTB34, KCNJ4, BNIP3, PGLYRP4, CRYBB2, NFKBIA, TAF3, MSGN1, DNM2, TMEM240, SARDH, SLC24A3, RABL2A, DCLK3, RNF169, RARRES1, GPR26, CDC42EP3, OR56B4, DAND5, CC2D2A, RNF144A, METTL25, PTGES3L,
SYNGR2, PSAT1, NDUFAB1, SPHK2, CRELD1, GCAT, BBS12, CLDN18, CIMIP2A, CDKL1, OR4D10, SPINT2, RAB11FIP1, RDX, LDAF1, ENTREP3, STUM, GMDS, CDCA4, GTPBP6, LCN12, MTA1, POLK, PXDC1, TMCC2,
SLC25A23, SLC5A8, NFAM1, VILL, CXADR, RBFA, MYO1E, ISG20, CIMIP2B, SLC6A11, SPAG6, UBL5, ADRA1D, TLE7, TRIM11, NFKB2, CRYGC, ACP4, FOXE3, MORC1, ARHGAP8, NDRG3, HLA-DMB, CROCC2, GPRC5B,
BTN1A1, IL17B, GARIN1B, WNT5A, GSX2, CNOT8, BIK, GRIP2, RBMY1D, CYP4F3, TMPRSS6, THUMPD1, KRT76, PRRT1B, NUCB2, DSC3, CALCOCO2, SDSL, PTAFR, MRPL30, MYH11, TAGLN3, DCP2, RHBDL2, TMEM179,
FGG, KCNT1, PPFIA1, ZNF274, TP53RK, KRT2, SLFN11, OR5H15, DCAF8L1, CCL8, ZDHHC24, LMAN1L, OR6C6, PNMA6F, CHIA, STIM1, SLX4, FOXP1, GOT1L1, GXYLT2, CDADC1, TRIM58, TIMP4, TRA2B, CAPN12,
CGNL1, BPIFA1, PRSS21, MBD6, IL4R, CX3CL1, PYROXD2, RCAN1, CLPTM1, PCSK4, SEMA4F, TBATA, PADI4, STEAP1B, RPLP2, ZNF23, COQ10B, CCDC85C, APLNR, QRICH2, INF2, COL6A1, DNTT, KBTBD12, CEP135,
TTL, TMEM9, MYO18A, SSR1, ARFIP2, ASAH2, SOX14, VAMP5, POU2AF3, TEKT5, DCAF10, GABRA2, BCL7B, TMEM175, GAK, CUL7, ASAH1, KIT, TRIM35, DYRK1B, STK32A, GPC1, FAM167B, SELENON, MKRN2OS,
PIR, AQP9, PRP4K, FKBP1B, NAPEPLD, CHML, ORMDL1, ANKS6, DCTN1, NIF3L1, FBXO31, NMRK2, PDE4D, GPR68, SVIP, GPR17, ADAMTS16, SPOCK2, PNMA8C, GABBR2, LRRC8B, CAMK2N2, SERPINF2, GAPDHS, ROCK1,
REXO2, KIAA0319L, NCDN, OCSTAMP, NCBP2, NCBP2AS2, TMEM25, DAAM2, OR51F1, CFP, TMEM132C, APIP, KRT71, HEPHL1, RAB44, SLC1A3, SH2D1B, TLR2, SMIM35, TPI1, CRYBB3, NDUFA3, ARHGEF1, SRL, BTBD17,
TMED3, SDCBP2, DPY19L2, GLIPR1, FGF11, ALPK3, MAP6, KLHL18, TF, GRK1, STAT5B, SLC23A3, GPR4, SIGLEC1, ENTPD4, CAV2, ANAPC1, SURF4, ACACA, EHMT1, TADA2A, PDIA3, CATSPER2, STIL, RASL11B,
APP, SERGEF, TAF4, MAFB, SLC9A8, CENPH, PCSK5, SLC5A6, DYNLL1, TBC1D15, PPL, SPTLC2, ARHGAP11A, GSC2, PIP5K1B, CCDC92B, RIBC2, GPATCH2L, SEC22A, XPO4, MAP2K1, TXNRD2, CPXM2, RAB3GAP1, PPP2R5B,
TMEM185B, GAS6, CDK13, UTP25, LONRF3, PABIR1, PFDN4, B4GALT2, GFRA4, COX4I2, RMND5A, CCDC180, GPR101, AIFM2, ENTREP2, PTCH1, TRIM8, PIRT, ZNF292, GRIK1, TOX3, HSPD1, SEPTIN8, KCNMB4, CHMP7,
TUBB2A, CLCN3, GSG1L, FBLL1, KLF16, IGF2R, MPIG6B, COXFA4L2, TRIM42, TGM2, WASL, RFX2, WRN, CACNA2D1, ZNF526, TMEM54, RSPH1, ADGRV1, RELA, LSM11, HHAT, LRTM1, ARHGAP39, PEX14, PITX1,
CA5A, LRRC55, PAQR3, CHRDL1, GTPBP2, RBMS1, TMEM117, MMP11, NCOR1, MXD3, COX19, UGT8, NRSN2, PPP3CA, YAF2, REPS1, THSD7A, CEBPB, IFT56, OSBP2, HACD1, PNPLA6, RAB28, ABCB6, VPS35,
CCT4, FBXL14, CHST11, SPRED1, ALKBH1, SLIRP, MAMDC2, STK33, ST6GALNAC3, CNTNAP1, TGIF2, NID2, IQGAP2, RFLNB, SERHL2, RANBP9, CIMAP1B, RAD21, MUSK, SLC39A7, KIF21A, CEBPE, DOK3, DDX41, RBP4,
CASP7, KRT72, FBXO6, PDE3B, MYCBP2, MRPS27, TULP1, GTF3C3, SLC1A1, PELO, FAM91A1, P3R3URF, ANTXRL, TTPAL, DCAF6, SNRPD2, OBSL1, SLC25A29, LMO1, SLC25A47, ONECUT1, ABLIM1, ZNF511, THPO, TUBGCP2,
P2RX5, MOB1A, MTHFD2, PELI3, TLR5, PAXIP1, GCN1, PPP2CA, SLC2A6, DCAF5, OXLD1, CCDC137, RDH8, GPIHBP1, RFXAP, PHC2, COMT, GSTT4, ZNF800, FAM50B, DDIT3, ATP5PF, PCGF1, ITLN1, MS4A6A,
SLC39A4, DES, CDK9, ERICH1, CFAP161, PLIN1, IDH2, FBXL22, ZNF654, EIF5, AQP11, SLC52A1, SPC24, CRIM1, MLLT11, CIRBP, PRKD2, CSRP2, NPC1, VAC14, SLC6A20, MYF6, LINGO4, PLD2, TMEM214,
SMIM10L2B, IPO4, FOXO3, HERPUD2, GC, LAMC2, ARGLU1, FBXW4, HES6, PLCD3, ACBD4, UCHL5, RO60, MYO15A, DOCK1, KCTD4, CD79B, GABRA4, GPR146, CCAR2, RFX3, EDNRA, USP20, HARS1, NGF,
PADI2, PTP4A3, NREP, ZMAT4, MSX1, MANBA, SLC46A2, GABRG3, CDH11, INCENP, PEX11B, EMC3, FANCD2, DIPK1A, NACC1, SFR1, FITM1, GPR151, ABCC8, MPP7, MYO5A, ABI2, CASS4, WDR62, TMEM250,
POLE2, OTUD1, TM7SF3, MED21, PGAP3, PRUNE2, ZC3H3, FTSJ3, ASB16, PSMC5, AHDC1, SLC39A13, CYP11A1, TMEM160, RBM38, LATS2, CTNNA1, RINT1, MBOAT1, RPRM, PSPC1, KLHL24, PLXNB2, FLYWCH2, FBXL19,
GJB5, XRCC1, SERINC3, SCGB3A1, TRABD, PRNP, LAX1, TBX20, PCDH10, ADAMTSL1, DNAJC1, TATDN2, PLSCR1, TIAM2, HS3ST3B1, CCL19, PTGER1, NAGK, DDB1, ANO5, SLC1A2, ARHGAP18, SH2D7, CLIC5, CLEC14A,
MYOM3, NCF1, COMMD2, TTC12, HPD, NFATC1, LINGO1, PAXX, SAMD11, KCNK7, GMNN, ZBTB48, SYNC, CEP44, FBXO8, MT3, GP5, CALB2, CD93, SERPINA9, PKP3, BAG2, MTF2, GCM2, CACNA2D2,
POGLUT1, SEC24D, WNT2B, MNMIP1, WDFY2, CCDC120, TMT1B, USP28, PLCXD1, GRIN3B, KIF5C, RIPK2, FAM131A, WEE2, COMTD1, HENMT1, ZMAT1, RNF145, EPPIN, TUBGCP6, MRPS14, ZNF451, ZNF475, CASP9, SMAP2
